Gene list: PC(22:6(4Z,7Z,10Z,13Z,16Z,19Z)/18:4(6Z,9Z,12Z,15Z))
Species: Homo sapiens
Database: Harmonizome dataset HMDB Metabolites of Enzymes
Link: http://www.hmdb.ca/metabolites/HMDB08733
Set type: metabolite
Association: protein-metabolite associations by manual literature curation
Measurement: association by literature curation

Genes (77):
ABCB4, LCAT, PLA2G4C, PLA2G10, ATP9A, ATP10A, CLC, PLCD3, MOGAT2, PITPNM3, PCTP, PITPNB, ATP11A, SGMS1, PTDSS1, PLA2G4E, PLSCR1, LPCAT2, PLA2G2C, PLA2G12B, PLA2G6, ATP8B4, LPCAT3, PLA2G5, PCYT1B,
PLD6, PLD4, LRAT, PLA2G1B, PLSCR2, ATP8A2, ATP8B3, PLA2G15, ATP10B, ATP11C, PEBP1, PNPLA6, ATP10D, PEBP4, ARFGAP1, PCYT1A, LPCAT1, PLTP, SCGB1A1, PLD1, CHPT1, SGMS2, PLB1, PLA2G4A, PLA2G2E,
APOA5, PLA2G12A, PLA2G4D, PLD3, PLSCR5, ATP8B1, LYPLA2, CEPT1, ATP8A1, PLSCR3, LYPLA1, PEMT, CHKA, ATP8B2, PITPNA, PLA2G4B, PLD2, ATP11B, PLA2G2A, BDH1, PLA2G2F, PITPNM1, PLA2G2D, PLA2G3, PLSCR4,
PITPNM2, PLA2G4F
